posterior lateral mesoderm
Danio rerio, Alliance of Genome Resources curated wild-type expression

Identifier: ZFA:0005040
Synonyms: PLM
Parent terms: is a mesoderm; part of lateral mesoderm
Aspect: zebrafish anatomy

Genes expressed here (53):
- asxl1 (ASXL transcriptional regulator 1): (Segmentation:14-19 somites, RNA in situ) PMID:33483612
- bcl6aa (BCL6 transcription repressor aa): (Pharyngula:Prim-5, RNA in situ) PMID:36389136; (Segmentation:14-19 somites, RNA in situ) PMID:36389136
- cdh5 (cadherin 5): (Segmentation:14-19 somites, RNA in situ) PMID:30309860; (Segmentation:10-13 somites, RNA in situ) PMID:30309860
- cers2b (ceramide synthase 2b): (Pharyngula:Prim-5, RNA in situ) PMID:23203913
- chpfa (chondroitin polymerizing factor a): (Segmentation:5-9 somites, RNA in situ) PMID:23703795; (Segmentation:14-19 somites, RNA in situ) PMID:23703795
- drl (draculin): (Segmentation:10-13 somites, RNA in situ) PMID:18243489; (Segmentation:14-19 somites, RNA in situ) PMID:16210319
- drll.2 (draculin-like, tandem duplicate 2): (Pharyngula:Prim-5, RNA in situ) PMID:25051985
- drll.3 (draculin-like, tandem duplicate 3): (Pharyngula:Prim-5, RNA in situ) PMID:25051985
- elovl6 (ELOVL fatty acid elongase 6): (Segmentation:14-19 somites, RNA in situ) PMID:27297886; (Segmentation:20-25 somites, RNA in situ) PMID:27297886
- erg (ETS transcription factor ERG): (Segmentation:5-9 somites, RNA in situ) PMID:18718762
- etsrp (ETS1-related protein): (Segmentation:10-13 somites, RNA in situ) PMID:27126199; (Segmentation:14-19 somites, RNA in situ) PMID:27126199; 9 more
- etv5a (ETS variant transcription factor 5a): (Segmentation:10-13 somites, RNA in situ) PMID:24101720; (Segmentation:14-19 somites, RNA in situ) PMID:24101720
- f11r.1 (F11 receptor, tandem duplicate 1): (Segmentation:10-13 somites, RNA in situ) PMID:25119047
- f2r (coagulation factor II thrombin receptor): (Segmentation:10-13 somites, RNA in situ) PMID:21181945
- fli1 (Fli-1 proto-oncogene, ETS transcription factor): (Segmentation:5-9 somites, RNA in situ) PMID:21610036; (Segmentation:5-9 somites, RNA in situ) PMID:19864643; 14 more
- foxo3b (forkhead box O3b): (Pharyngula:Prim-5, RNA in situ) PMID:21915332
- gata1a (GATA binding protein 1a): (Segmentation:5-9 somites, RNA in situ) PMID:26699903; (Segmentation:5-9 somites, RNA in situ) PMID:18270322; 13 more
- gata2a (GATA binding protein 2a): (Segmentation:10-13 somites, RNA in situ) PMID:19864643; (Segmentation:10-13 somites, RNA in situ) PMID:24445282; 6 more
- gfi1aa (growth factor independent 1A transcription repressor a): (Segmentation:10-13 somites, RNA in situ) PMID:27432513; (Segmentation:5-9 somites, RNA in situ) PMID:27432513; 2 more
- gfi1b (growth factor independent 1B transcriptional repressor): (Segmentation:14-19 somites, RNA in situ) PMID:27432513; (Segmentation:20-25 somites, RNA in situ) PMID:27432513; 1 more
- glcci1a (glucocorticoid induced 1a): (Segmentation:10-13 somites, RNA in situ) PMID:18243489; (Segmentation:5-9 somites, RNA in situ) PMID:18243489
- hand2 (heart and neural crest derivatives expressed 2): (Segmentation:20-25 somites, RNA in situ) PMID:18284698
- hbae1.1 (hemoglobin, alpha embryonic 1.1): (Segmentation:10-13 somites, RNA in situ) PMID:20815916
- hbbe1.1 (hemoglobin beta embryonic-1.1): (Pharyngula:Prim-15, RNA in situ) PMID:17472439; (Segmentation:10-13 somites, RNA in situ) PMID:22132109
- hoxa13b (homeobox A13b): (Segmentation:1-4 somites, RNA in situ) PMID:33154036; (Segmentation:5-9 somites, RNA in situ) PMID:33154036; 3 more
- isl2a (ISL LIM homeobox 2a): (Segmentation:10-13 somites, RNA in situ) PMID:27126199
- kdrl (kinase insert domain receptor like): (Segmentation:10-13 somites, RNA in situ) PMID:18718762; (Segmentation:10-13 somites, RNA in situ) PMID:16672337; 2 more
- klf17 (KLF transcription factor 17): (Segmentation:10-13 somites, RNA in situ) PMID:18243489
- klf3 (KLF transcription factor 3): (Segmentation:10-13 somites, RNA in situ) PMID:26015096
- krcp (kelch repeat-containing protein): (Segmentation:10-13 somites, RNA in situ) PMID:18243489; (Segmentation:5-9 somites, RNA in situ) PMID:18243489
- lcp1 (lymphocyte cytosolic protein 1 (L-plastin)): (Pharyngula:Prim-5, RNA in situ) PMID:16210319
- ldb2a (LIM domain binding 2a): (Segmentation:10-13 somites, RNA in situ) PMID:25665164
- lmo2 (LIM domain only 2 (rhombotin-like 1)): (Segmentation:5-9 somites, RNA in situ) PMID:35589132; (Segmentation:5-9 somites, RNA in situ) PMID:19864643; 9 more
- lyz (lysozyme): (Pharyngula:Prim-5, RNA in situ) PMID:16210319
- myb (MYB proto-oncogene, transcription factor): (Segmentation:10-13 somites, RNA in situ) PMID:21784840; (Segmentation:26+ somites, RNA in situ) PMID:23183322; 1 more
- notch1a (notch receptor 1a): (Segmentation:5-9 somites, RNA in situ) PMID:25230933
- notch3 (notch receptor 3): (Segmentation:20-25 somites, RNA in situ) PMID:25230933; (Pharyngula:Prim-5, RNA in situ) PMID:25230933; 1 more
- npas4l (neuronal PAS domain protein 4 like): (Segmentation:1-4 somites, RNA in situ) PMID:27411634; (Segmentation:5-9 somites, RNA in situ) PMID:30309860
- osr1 (odd-skipped related transcription factor 1): (Segmentation:10-13 somites, RNA in situ) PMID:18787069
- pax2a (paired box 2a): (Segmentation:5-9 somites, RNA in situ) PMID:33365313; (Segmentation:10-13 somites, RNA in situ) PMID:19777587
- pitx2 (paired-like homeodomain 2): (Segmentation:14-19 somites, RNA in situ) PMID:27297886; (Segmentation:20-25 somites, RNA in situ) PMID:27297886; 1 more
- runx1 (RUNX family transcription factor 1): (Segmentation:10-13 somites, RNA in situ) PMID:33365313; (Segmentation:10-13 somites, RNA in situ) PMID:24321385; 3 more
- sh3gl3b (SH3-domain GRB2-like 3b): (Segmentation:10-13 somites, RNA in situ) PMID:23539215
- slc4a1a (solute carrier family 4 member 1a (Diego blood group)): (Pharyngula:Prim-5, RNA in situ) PMID:16210319
- smchd1 (structural maintenance of chromosomes flexible hinge domain containing 1): (Segmentation:5-9 somites, RNA in situ) PMID:18243489; (Segmentation:10-13 somites, RNA in situ) PMID:18243489
- sox2ot (SOX2 overlapping transcript): (Pharyngula:Prim-5, RNA in situ) PMID:19767420
- sparc (secreted protein, acidic, cysteine-rich (osteonectin)): (Pharyngula:Prim-5, RNA in situ) PMID:23183322; (Segmentation:26+ somites, RNA in situ) PMID:23183322
- spi1b (Spi-1 proto-oncogene b): (Segmentation:10-13 somites, RNA in situ) PMID:18270322; (Segmentation:10-13 somites, RNA in situ) PMID:19864643; 1 more
- tal1 (T-cell acute lymphocytic leukemia 1): (Segmentation:10-13 somites, RNA in situ) PMID:16336046; (Segmentation:10-13 somites, RNA in situ) PMID:18243489; 23 more
- tgfbr2b (transforming growth factor beta receptor 2b): (Segmentation:10-13 somites, RNA in situ) PMID:27499523
- vhl (von Hippel-Lindau tumor suppressor): (Hatching:Long-pec, RNA in situ) PMID:27777301
- wu:fb97g03 (wu:fb97g03): (Segmentation:5-9 somites, RNA in situ) PMID:27406002; (Segmentation:10-13 somites, RNA in situ) PMID:27406002; 1 more
- znfl2a (zinc finger-like gene 2a): (Segmentation:10-13 somites, RNA in situ) PMID:18243489
